Hemoglobin subunit beta (HBB)
Therapeutic Target Database, clinical trial target

Gene: HBB
Synonyms: LVVhemorphin7; Hemoglobin beta chain; Betaglobin; Beta-globin
Class: Pore-forming globin
Function: Involved in oxygen transport from the lung to the various peripheral tissues.

Drugs by highest clinical status
Phase 3: LentiGlobin (modulator)
Phase 1/2: OTL-300
Phase 1: PF-07059013
